# congenital stationary night blindness 1D

Organism: Xenopus tropicalis
Source: Alliance of Genome Resources disease annotations
Evidence codes: IEA electronic annotation

A congenital stationary night blindness characterized by a Riggs type of electroretinogram (proportionally reduced a- and b-waves) that has material basis in homozygous or compound heterozygous mutation in the SLC24A1 gene on chromosome 15q22.

Associated genes (1):
- slc24a1 (solute carrier family 24 member 1): implicated via orthology, IEA based on SLC24A1 (Hsa), Slc24a1 (Mmu)

Identifier: DOID:0110868
Synonyms: congenital stationary night blindness 1D autosomal recessive; congenital stationary night blindness, type 1D; CSNB1D; SLC24A1-RELATED DISORDERS
Parent terms: is a congenital stationary night blindness; is a autosomal recessive disease
